Organism: Mus musculus
Source: Alliance of Genome Resources disease annotations
Evidence codes: IEA electronic annotation

Associated genes (2):
- Dph2 (DPH2 homolog): implicated via orthology, IEA based on DPH2 (Sce)
- Dph1 (diphthamide biosynthesis 1): implicated via orthology, IEA based on DPH1 (Sce)

Further genes annotated to more specific terms (1):
Dph5

Disease: diphthamide deficiency syndrome
An inherited metabolic disorder characterized by global developmental delay, short stature, dysmorphic craniofacial features, and sparse hair that has material basis in deficient diphthamidylation of the eukaryotic translation Elongation Factor 2 protein (gene: EEF2).
Identifier: DOID:0070476
Synonyms: craniofacial dysplasia-short stature-ectodermal anomalies-intellectual disability syndrome; DEDSSH; developmental delay with short stature, dysmorphic facial features, and sparse hair
Parent terms: is a autosomal recessive disease; is a hypotrichosis; is a Dwarfism; is a Developmental Disabilities; is a amino acid metabolic disorder
Child terms with annotated genes: diphthamide deficiency syndrome 1 (1); diphthamide deficiency syndrome 2 (1); neurodevelopmental disorder with short stature, prominent forehead, and feeding difficulties (1)
